GO term: protein folding chaperone complex
Species: Danio rerio
Database: Gene Ontology annotations
Description: A protein complex required for the non-covalent folding or unfolding, maturation, stabilization or assembly or disassembly of macromolecular structures. Usually active during or immediately after completion of translation. Many chaperone complexes contain heat shock proteins.
Identifier: GO:0101031
Parent terms: is a intracellular protein-containing complex
Aspect: cellular component
Evidence codes: IBA biological aspect of ancestor

Genes annotated directly (3):
- ccdc47 (coiled-coil domain containing 47): part of, IBA
- cdc37l1 (cell division cycle 37 like 1, HSP90 cochaperone): part of, IBA
- psmg1 (proteasome (prosome, macropain) assembly chaperone 1): part of, IBA
